intermembrane lipid transporter complex
Rattus norvegicus, Gene Ontology annotations

A protein complex that mediates the transport of lipids between membranes, in which a lipid molecule or molecules is transferred through an aqueous phase from the outer leaflet of a donor membrane to the outer leaflet of an acceptor membrane.

Identifier: GO:7770015
Parent terms: is a transporter complex
Aspect: cellular component
Evidence codes: IEA electronic annotation; ISO sequence orthology

Genes annotated directly: part of, IEA; ISO (5):
- Osbpl8 (oxysterol binding protein-like 8)
- Osbpl11 (oxysterol binding protein-like 11)
- Osbpl5 (oxysterol binding protein-like 5)
- Osbpl10 (oxysterol binding protein-like 10)
- Osbpl9 (oxysterol binding protein-like 9)
